Organism: Homo sapiens
Source: miEAA, GO Annotations indirect mature

microRNAs (76):
- hsa-miR-17-5p
- hsa-miR-940
- hsa-miR-6729-3p
- hsa-miR-6890-3p
- hsa-miR-4652-5p
- hsa-miR-4667-5p
- hsa-miR-6810-5p
- hsa-miR-548f-5p
- hsa-miR-186-3p
- hsa-miR-556-5p
- hsa-miR-877-5p
- hsa-miR-6859-5p
- hsa-miR-4700-5p
- hsa-miR-589-5p
- hsa-miR-4668-5p
- hsa-miR-124-3p
- hsa-miR-519d-3p
- hsa-miR-4698
- hsa-miR-6751-3p
- hsa-miR-8052
- hsa-miR-4740-5p
- hsa-miR-8063
- hsa-miR-106b-5p
- hsa-miR-6739-5p
- hsa-miR-6808-5p
- hsa-miR-3117-5p
- hsa-miR-1827
- hsa-miR-548aj-5p
- hsa-miR-146a-5p
- hsa-miR-301a-3p
- hsa-miR-21-5p
- hsa-miR-544b
- hsa-miR-20b-5p
- hsa-miR-545-3p
- hsa-miR-548p
- hsa-miR-4303
- hsa-miR-146b-5p
- hsa-miR-3144-5p
- hsa-miR-4251
- hsa-miR-4649-3p
- hsa-miR-3191-3p
- hsa-miR-4768-3p
- hsa-miR-18a-3p
- hsa-miR-6893-5p
- hsa-miR-335-5p
- hsa-miR-548g-5p
- hsa-miR-3199
- hsa-miR-4722-5p
- hsa-miR-4517
- hsa-miR-637
- hsa-miR-1231
- hsa-miR-92a-3p
- hsa-miR-371b-5p
- hsa-miR-7155-5p
- hsa-miR-548x-5p
- hsa-miR-93-5p
- hsa-miR-6733-5p
- hsa-miR-8089
- hsa-miR-3120-3p
- hsa-miR-3153
- hsa-miR-20a-5p
- hsa-miR-425-5p
- hsa-miR-6871-5p
- hsa-miR-1199-5p
- hsa-miR-5583-3p
- hsa-miR-26b-5p
- hsa-miR-6866-5p
- hsa-miR-3916
- hsa-miR-3125
- hsa-miR-616-5p
- hsa-miR-610
- hsa-miR-138-1-3p
- hsa-miR-1247-5p
- hsa-miR-3200-5p
- hsa-miR-7153-5p
- hsa-miR-373-5p

microRNA set: transmembrane monodehydroascorbate reductase activity (GO:0140575)
